Organism: Homo sapiens
Source: Enrichr library Enrichr Users Contributed Lists 2020
Set type: gene lists contributed by users
Resource: https://maayanlab.cloud/Enrichr

Genes (39):
- ZNF728 (zinc finger protein 728)
- SSX3 (SSX family member 3)
- SSX2 (SSX family member 2)
- ZNF90 (zinc finger protein 90)
- CTAG1B (cancer/testis antigen 1B)
- SSX8P (SSX family member 8, pseudogene)
- ZNF708 (zinc finger protein 708)
- MAGEA2B (MAGE family member A2B)
- MAGEA9B (MAGE family member A9B)
- SSX2B (SSX family member 2B)
- MAGEA9 (MAGE family member A9)
- SSX4B (SSX family member 4B)
- ZNF490 (zinc finger protein 490)
- SSX6P (SSX family member 6, pseudogene)
- ZNF726 (zinc finger protein 726)
- ZNF732 (zinc finger protein 732)
- SSX2IP (SSX family member 2 interacting protein)
- MAGEA8 (MAGE family member A8)
- SSX4 (SSX family member 4)
- SS18 (SS18 subunit of BAF chromatin remodeling complex)
- ZNF595 (zinc finger protein 595)
- MAGEA6 (MAGE family member A6)
- ZNF117 (zinc finger protein 117)
- MAGEA4 (MAGE family member A4)
- MAGEC2 (MAGE family member C2)
- MAGEA2 (MAGE family member A2)
- SSX9P (SSX family member 9, pseudogene)
- MAGEA12 (MAGE family member A12)
- MAGEA11 (MAGE family member A11)
- MAGEA1 (MAGE family member A1)
- ZNF716 (zinc finger protein 716)
- SSX5 (SSX family member 5)
- CTAG1A (cancer/testis antigen 1A)
- SSX1 (SSX family member 1)
- SSX7 (SSX family member 7)
- MAGEA3 (MAGE family member A3)
- MAGEA10 (MAGE family member A10)
- ZNF718 (zinc finger protein 718)
- RAB3IP (RAB3A interacting protein)

Gene set: Cancer testis antigen
